# MP_STEREOTYPIC_BEHAVIOR

Organism: Mus musculus
Source: MSigDB 2026.2.Mm, Mammalian Phenotype Ontology

repetitive, invariant, perseverative motor patterns that do not appear to be purposeful

Members (224):
Ache Adgrl3 Adnp Akr1c14 Ankfn1 Anks1b Ap1g1 Arb2a Arhgap32 Arhgef11 Arid1b Ass1 Atf2 Atg4b Atp2b1 Atp2b2 Atp2b4 Atp6v0a4 Atp6v1b1 Axin1 Bdnf Bex3 Bhlhe22 Bmp4 Brinp1
Btbd9 Cables1 Cachd1 Cacna1a Cacna1c Cacnb4 Cacng2 Camk2a Cars2 Caskin1 Cbarp Ccdc28b Cdh23 Celsr1 Cfh Chd7 Chn1 Cimap1d Clcn3 Clic5 Clrn1 Cntn1 Cntnap2 Col17a1 Col2a1
Cox10 Crebbp Ctsl Cyba Cycs Dao Dlg4 Dnajb9 Dnmt3a Drd2 Drd3 Dst Efnb2 Eif4ebp2 Elfn2 Elmod1 Elp1 Epg5 Ephb2 Ercc6 Espn Esrp1 Eya1 Fez1 Fgf3
Fign Fmr1 Foxa2 Foxg1 Foxi1 Frrs1l Ftl1 Gabrb3 Gfi1 Gnao1 Gnpat Gpr88 Gprasp2 Grhl3 Grid2 Grin1 Grxcr1 Gt(ROSA)26Sor Hcn2 Hgs Hmx2 Hmx3 Hnrnph2 Hpd Htra2
Igf2bp1 Impa1 Jag1 Jakmip1 Kansl1 Kcne1 Kcnma1 Kcnq1 Kif3b Lhfpl5 Lmx1a Lrfn2 Lrig3 Mafb Maoa Map6 Mapt Mcoln3 Mctp1 Mecp2 Mir145a Mir96 Mirc35hg mt-Nd6 Myo15a
Myo5a Myo6 Myo7a Nalf2 Napa Naxd Ndn Ndufs4 Neurod1 Neurod2 Nexmif Nfe2l2 Nfkbiz Nipbl Nisch Nlgn3 Nox3 Noxo1 Npas3 Nr4a3 Otc Otog Otx1 Pak2 Pcdh15
Pcdh20 Pcsk1n Pdzd8 Phex Pjvk Pou3f4 Pou4f3 Ppfia2 Prdm8 Psap Pstk Pten Rad23b Rbpjl Rdh10 Rubie Scn1a Scn8a Sele Selp Serpinb12 Sgsh Sh3rf2 Shank2 Shank3
Sipa1 Six1 Slc12a2 Slc18a2 Slc25a13 Slc26a4 Slc30a4 Slc6a3 Slc6a4 Slc9a9 Snai2 Sobp Sod2 Sox2 Sox9 Sptbn4 Srrm4 Syngap1 Tafa3 Taok1 Tardbp Tbx1 Tbx10 Tcf20 Tcirg1
Timm8a2 Tmc1 Tmem266 Tmem79 Tmie Tnc Tomt Trim44 Trp63 Tshr Ttpa Ubald1 Unc5c Ush1c Ush1g Usp18 Vac14 Vangl2 Wfs1 Whrn Zdhhc17 Zeb1 Zpld1 Zswim6

Exact source: MP:0001408
